molybdenum cofactor deficiency
Rattus norvegicus, Alliance of Genome Resources disease annotations

A metal metabolism disease characterized by encephalopathy that worsens over time resulting from the absence of molybdenum cofactor which leads to accumulation of toxic levels of sulphite and neurological damage.

Identifier: DOID:0111165
Synonyms: combined deficiency of sulfite oxidase, xanthine dehydrogenase and aldehyde oxidase; COMBINED MOLYBDOFLAVOPROTEIN ENZYME DEFICIENCY; MOCOD
Parent terms: is a metal metabolism disorder
Child terms with annotated genes: molybdenum cofactor deficiency type B (1); molybdenum cofactor deficiency type A (1); molybdenum cofactor deficiency type C (1)
Evidence codes: IEA electronic annotation

Associated genes (1):
- Mocs3 (molybdenum cofactor synthesis 3): implicated via orthology, IEA based on MOCS3 (Hsa)

Further genes annotated to more specific terms (3):
- Gphn (gephyrin)
- Mocs1 (molybdenum cofactor synthesis 1)
- Mocs2 (molybdenum cofactor synthesis 2)
